GCR1 (transcription regulator GCR1)
Saccharomyces cerevisiae, TFLink, small-scale evidence

Targets (50):
- ACO1 (aconitate hydratase ACO1): array technology/partial DNA sequence identification by hybridization,reverse transcription pcr [Yeastract]; PMID 20385592, 15645478, 24170807
- ADH1 (alcohol dehydrogenase ADH1): array technology/partial DNA sequence identification by hybridization,chromatin immunoprecipitation array,electrophoretic mobility shift assay,nuclease assay,reverse transcription pcr [Yeastract]; PMID 12399584, 26431967, 17124610, 20385592, 2405258, 1588965 and 3 more
- APA1 (bifunctional AP-4-A phosphorylase/ADP sulfurylase): array technology/partial DNA sequence identification by hybridization,tag visualisation by enzyme assay [Yeastract]; PMID 8027068, 20385592, 24170807
- CDC19 (pyruvate kinase CDC19): array technology/partial DNA sequence identification by hybridization,chromatin immunoprecipitation array,northern blot,primer extension assay,reverse transcription pcr [Yeastract]; PMID 11333224, 7739544, 15343339, 17124610, 20385592, 15789351 and 2 more
- CLN1 (cyclin CLN1): array technology/partial DNA sequence identification by hybridization,primer extension assay [Yeastract]; PMID 24170807, 20385592, 14668361
- CLN2 (cyclin CLN2): primer extension assay [Yeastract]; PMID 24170807, 14668361
- CLN3 (cyclin CLN3): primer extension assay [Yeastract]; PMID 24170807, 14668361
- CYC1 (cytochrome c isoform 1): array technology/partial DNA sequence identification by hybridization,tag visualisation by enzyme assay [Yeastract]; PMID 24170807, 20385592, 15645478, 15789351
- ELO3 (fatty acid elongase ELO3): array technology/partial DNA sequence identification by hybridization,tag visualisation by enzyme assay [Yeastract]; PMID 8027068, 20385592, 24170807
- ELP4 (Elongator subunit ELP4): reverse transcription pcr [Yeastract]; PMID 15645478, 24170807
- ENO1 (phosphopyruvate hydratase ENO1): array technology/partial DNA sequence identification by hybridization,electrophoretic mobility shift assay,northern blot,primer extension assay,tag visualisation by enzyme assay,western blot [Yeastract]; PMID 11333224, 3547083, 7739544, 17124610, 20385592, 1588965 and 4 more
- ENO2 (phosphopyruvate hydratase ENO2): array technology/partial DNA sequence identification by hybridization,electrophoretic mobility shift assay,northern blot,primer extension assay,western blot [Yeastract]; PMID 11333224, 3547083, 7739544, 17124610, 20385592, 8455635 and 3 more
- GCR1 (transcription regulator GCR1): array technology/partial DNA sequence identification by hybridization,tag visualisation by enzyme assay [Yeastract]; PMID 24170807, 10940042, 15789351
- GLK1 (glucokinase): array technology/partial DNA sequence identification by hybridization,electrophoretic mobility shift assay [Yeastract]; PMID 17124610, 20385592, 24170807, 10510295, 15645478
- GPM1 (phosphoglycerate mutase GPM1): array technology/partial DNA sequence identification by hybridization,chromatin immunoprecipitation array,electrophoretic mobility shift assay [Yeastract]; PMID 12399584, 8462867, 17124610, 20385592, 24170807, 10940042 and 1 more
- HAP1 (Hap1p): reverse transcription pcr [Yeastract]; PMID 15645478, 24170807
- HAP2 (transcription activator HAP2): reverse transcription pcr [Yeastract]; PMID 15645478, 24170807
- HAP4 (transcription factor HAP4): reverse transcription pcr [Yeastract]; PMID 15645478, 24170807
- HAP5 (Hap5p): reverse transcription pcr [Yeastract]; PMID 15645478, 24170807
- HIS4 (trifunctional histidinol dehydrogenase/phosphoribosyl-AMP cyclohydrolase/phosphoribosyl-ATP diphosphatase): tag visualisation by enzyme assay [Yeastract]; PMID 24170807, 10101163
- HXT1 (hexose transporter HXT1): array technology/partial DNA sequence identification by hybridization,reverse transcription pcr [Yeastract]; PMID 26431967, 15645478, 24170807
- HXT3 (hexose transporter HXT3): array technology/partial DNA sequence identification by hybridization,tag visualisation by enzyme assay [Yeastract]; PMID 10455229, 20385592, 15645478, 24170807
- HXT4 (hexose transporter HXT4): array technology/partial DNA sequence identification by hybridization,tag visualisation by enzyme assay [Yeastract]; PMID 10455229, 20385592, 15645478, 24170807
- IKI1 (Elongator subunit IKI1): reverse transcription pcr [Yeastract]; PMID 15645478, 24170807
- PDC1 (indolepyruvate decarboxylase 1): array technology/partial DNA sequence identification by hybridization,chromatin immunoprecipitation array,northern blot [Yeastract]; PMID 12399584, 15343339, 20385592, 24170807, 8866484
- PGK1 (phosphoglycerate kinase): array technology/partial DNA sequence identification by hybridization,electrophoretic mobility shift assay,northern blot [Yeastract]; PMID 7739544, 17124610, 20385592, 1588965, 24170807, 7808400 and 1 more
- PGM1 (phosphoglucomutase PGM1): array technology/partial DNA sequence identification by hybridization,northern blot [Yeastract]; PMID 7739544, 20385592, 24170807
- PHO4 (phosphate-sensing transcription factor PHO4): northern blot [Yeastract]; PMID 24850134, 24170807
- PHO92 (mRNA-binding phosphate metabolism regulator): quantitative reverse transcription pcr [Yeastract]; PMID 24850134, 24170807
- REC102 (Rec102p): tag visualisation by enzyme assay [Yeastract]; PMID 11788965, 24170807
- RPL11A (60S ribosomal protein uL5 RPL11A): array technology/partial DNA sequence identification by hybridization,reverse transcription pcr [Yeastract]; PMID 26431967, 17124610, 20385592, 24170807
- RPL11B (60S ribosomal protein uL5 RPL11B): array technology/partial DNA sequence identification by hybridization,primer extension assay [Yeastract]; PMID 11333224, 17124610, 20385592, 24170807
- RPL30 (60S ribosomal protein eL30 RPL30): array technology/partial DNA sequence identification by hybridization,reverse transcription pcr [Yeastract]; PMID 26431967, 17124610, 20385592, 24170807
- RPS11B (40S ribosomal protein uS17 RPS11B): array technology/partial DNA sequence identification by hybridization,reverse transcription pcr [Yeastract]; PMID 26431967, 17124610, 20385592, 24170807
- RPS14A (40S ribosomal protein uS11 RPS14A): array technology/partial DNA sequence identification by hybridization,primer extension assay [Yeastract]; PMID 11333224, 17124610, 20385592, 24170807
- RPS18B (40S ribosomal protein uS13 RPS18B): array technology/partial DNA sequence identification by hybridization,reverse transcription pcr [Yeastract]; PMID 26431967, 17124610, 20385592, 24170807
- RPS2 (40S ribosomal protein uS5 RPS2): array technology/partial DNA sequence identification by hybridization,primer extension assay [Yeastract]; PMID 11333224, 17124610, 20385592, 24170807
- RPS5 (40S ribosomal protein uS7 RPS5): array technology/partial DNA sequence identification by hybridization,primer extension assay [Yeastract]; PMID 11333224, 17124610, 20385592, 24170807
- RPS8A (40S ribosomal protein eS8 RPS8A): array technology/partial DNA sequence identification by hybridization,primer extension assay [Yeastract]; PMID 11333224, 17124610, 20385592, 24170807
- SDH1 (succinate dehydrogenase flavoprotein subunit SDH1): array technology/partial DNA sequence identification by hybridization,reverse transcription pcr [Yeastract]; PMID 20385592, 15645478, 24170807
- SDH4 (succinate dehydrogenase membrane anchor subunit SDH4): array technology/partial DNA sequence identification by hybridization,reverse transcription pcr [Yeastract]; PMID 15645478, 24170807
- SDL1 (pseudo): array technology/partial DNA sequence identification by hybridization,reverse transcription pcr [Yeastract]; PMID 20385592, 15645478, 24170807
- SIP4 (Sip4p): array technology/partial DNA sequence identification by hybridization,reverse transcription pcr [Yeastract]; PMID 20385592, 15645478, 24170807
- SOR1 (L-iditol 2-dehydrogenase SOR1): array technology/partial DNA sequence identification by hybridization,reverse transcription pcr [Yeastract]; PMID 20385592, 15645478, 24170807
- SUC2 (beta-fructofuranosidase SUC2): footprinting [Yeastract]; PMID 12655409, 24170807
- TDH1 (glyceraldehyde-3-phosphate dehydrogenase (phosphorylating) TDH1): array technology/partial DNA sequence identification by hybridization,northern blot,western blot [Yeastract]; PMID 3547083, 7739544, 20385592, 24170807, 10940042, 15645478
- TDH2 (glyceraldehyde-3-phosphate dehydrogenase (phosphorylating) TDH2): array technology/partial DNA sequence identification by hybridization,western blot [Yeastract]; PMID 3547083, 17124610, 20385592, 24170807, 15645478
- TDH3 (glyceraldehyde-3-phosphate dehydrogenase (phosphorylating) TDH3): array technology/partial DNA sequence identification by hybridization,chromatin immunoprecipitation array,western blot [Yeastract]; PMID 3547083, 12399584, 8119960, 15343339, 17124610, 20385592 and 2 more
- TEF1; TEF2: array technology/partial DNA sequence identification by hybridization,nuclease assay [Yeastract]; PMID 20385592, 2405258, 24170807
- TPI1 (triose-phosphate isomerase TPI1): array technology/partial DNA sequence identification by hybridization,chromatin immunoprecipitation array,footprinting,northern blot,tag visualisation by enzyme assay [Yeastract]; PMID 7739544, 12399584, 17124610, 20385592, 1588965, 8417350 and 2 more
